Disease: primary progressive multiple sclerosis
Species: Rattus norvegicus
Database: Rat Genome Database disease ontology annotations
Description: A multiple sclerosis that is characterized by steady worsening of neurologic functioning, without any distinct relapses or periods of remission. The rate of progression may vary over time, with occasional plateaus or temporary improvements, but the progression is continuous.
Identifier: DOID:0050784
Synonyms: PPMS; primary-progressive MS; progressive remittent multiple sclerosis
Parent terms: is a multiple sclerosis
Evidence codes: ISO sequence orthology

Genes annotated directly (11):
- Adamts14 (ADAM metallopeptidase with thrombospondin type 1 motif, 14): ISO PMID:15913795
- Bche (butyrylcholinesterase): ISO PMID:20122907
- Cd274 (CD274 molecule): severity, ISO PMID:21494618
- Gc (vitamin D binding protein): ISO PMID:20093204
- Grn (granulin precursor): ISO PMID:21613335 | susceptibility, ISO PMID:20463744
- Igfbp3 (insulin-like growth factor binding protein 3): disease progression, ISO PMID:15732261
- Il4r (interleukin 4 receptor): ISO PMID:11164908
- Mmp9 (matrix metallopeptidase 9): ISO PMID:14504963
- RT1-Bb (RT1 class II, locus Bb): severity, ISO PMID:19616314
- RT1-Db1 (RT1 class II, locus Db1): severity, ISO PMID:19616314
- Shh (sonic hedgehog signaling molecule): ISO PMID:12926841
